# MP:0004227 increased cellular sensitivity to ionizing radiation

Organism: Mus musculus
Source: Enrichr library MGI Mammalian Phenotype 2017
Set type: genes associated with a phenotype

Genes (20):
Apbb1, Ing1, Rif1, Lig4, Mc1r, Mdc1, Mdm2, Mta1, Paxip1, Prkdc, Rnf168, Rnf7, Sirt1, Sirt6, Smc1a, Trp53, Trp53bp1, Tyr, Xrcc5, Xrcc6
